GO term: Set1C/COMPASS complex
Species: Xenopus laevis
Database: Gene Ontology annotations
Description: A conserved protein complex that catalyzes methylation of histone H3. In Saccharomyces the complex contains Shg1p, Sdc1p, Swd1p, Swd2p, Swd3p, Spp1p, Bre2p, and the trithorax-related Set1p; in mammals it contains the catalytic subunit (SETD1A or SETD1B), WDR5, WDR82, RBBP5, ASH2L/ASH2, CXXC1/CFP1, HCFC1 and DPY30.
Identifier: GO:0048188
Synonyms: COMPASS complex; Set1/COMPASS complex; Set1C
Parent terms: is a histone methyltransferase complex
Aspect: cellular component
Evidence codes: IEA electronic annotation

Genes annotated directly: part of, IEA (12):
ash2l.L, ash2l.S, cxxc1.S, dido1.S, dpy30.L, dpy30.S, dydc1.L, rbbp5.S, setd1a.L, setd1a.S, setd1b.L, setd1b.S
